# negative regulation of NLRP3 inflammasome complex assembly

Organism: Homo sapiens
Source: Gene Ontology annotations
Aspect: biological process
Evidence codes: IDA direct assay; IEA electronic annotation; IMP mutant phenotype; ISS sequence or structural similarity

Any process that stops, prevents or reduces the frequency, rate or extent of NLRP3 inflammasome complex assembly.

Genes annotated directly (19):
- TREM2 (triggering receptor expressed on myeloid cells 2): acts upstream of or within, IMP (occurs in mature microglial cell; part of intracellular signal transduction) PMID:32514138; ISS (occurs in macrophage; part of defense response to Gram-negative bacterium; occurs in cornea) | involved in, IEA
- FAM120A (family with sequence similarity 120 member A): involved in, IDA PMID:37595559
- NLRC3 (NLR family CARD domain containing 3): involved in, IDA PMID:25277106
- PYDC2 (pyrin domain containing 2): involved in, IMP PMID:17339483; IMP PMID:24871464
- TRIM31 (tripartite motif containing 31): involved in, IDA PMID:27929086
- LAMP2 (lysosome associated membrane protein 2): involved in, IDA PMID:36586411
- ZNFX1 (zinc finger NFX1-type containing 1): involved in, IDA PMID:39333773
- HSPA8 (heat shock protein family A (Hsp70) member 8): involved in, IDA PMID:36586411
- ZDHHC12 (zDHHC palmitoyltransferase 12): involved in, IDA PMID:36586411
- FBXL2 (F-box and leucine rich repeat protein 2): involved in, IDA PMID:26037928
- CPTP (ceramide-1-phosphate transfer protein): involved in, IMP PMID:29164996
- TRIM65 (tripartite motif containing 65): involved in, IDA PMID:34512673
- MT-RNR2 (mitochondrially encoded 16S RNA): involved in, IDA PMID:32923762
- CSNK1A1 (casein kinase 1 alpha 1): involved in, ISS; ISS PMID:34615873
- MEFV (MEFV innate immunity regulator, pyrin): involved in, IMP PMID:26347139
- ABHD17A (abhydrolase domain containing 17A, depalmitoylase): involved in, IDA PMID:38092000
- IRGM (immunity related GTPase M): involved in, IDA PMID:30612879
- CARD8 (caspase recruitment domain family member 8): involved in, IDA PMID:24517500
- ABHD8 (abhydrolase domain containing 8): involved in, IMP PMID:39225180; IEA

Shown not to apply (2):
- NLRP2B (NLR family pyrin domain containing 2B): involved in, IMP PMID:24871464
- PYDC1 (pyrin domain containing 1): involved in, IMP PMID:24871464

Identifier: GO:1900226
Synonyms: down regulation of NALP3 inflammasome complex assembly; down regulation of NLRP3 inflammasome complex assembly; down-regulation of NALP3 inflammasome complex assembly; down-regulation of NLRP3 inflammasome complex assembly; downregulation of NALP3 inflammasome complex assembly; downregulation of NLRP3 inflammasome complex assembly
Parent terms: is a negative regulation of protein-containing complex assembly; is a regulation of NLRP3 inflammasome complex assembly; part of negative regulation of inflammasome-mediated signaling pathway
Regulates: negatively regulates NLRP3 inflammasome complex assembly
